Organism: Gallus gallus
Source: Gene Ontology annotations
Aspect: molecular function
Evidence codes: IBA biological aspect of ancestor; IDA direct assay; IEA electronic annotation; ISS sequence or structural similarity

Genes annotated directly (10):
- ACOX1 (acyl-CoA oxidase 1): enables, IEA; IBA
- ACOX3 (acyl-CoA oxidase 3, pristanoyl): enables, IEA; IBA
- ALB (albumin): enables, IEA; ISS
- EXFABP: enables, IDA PMID:12479589; IDA PMID:15455366; IDA PMID:8702740
- FABP1: enables, IEA; IBA
- FABP2: enables, IEA
- FABP9: enables, IBA; IEA
- FFAR4: enables, IBA; IEA
- HNF4A (hepatocyte nuclear factor 4 alpha): enables, IEA
- SCP2 (sterol carrier protein 2): enables, IEA

Genes annotated directly: enables, IBA (9):
FABP4, FABP5, FABP7, CRABP1, RBP2, ACOX2, RBP1, LBFABP, A0A8V1A3P1

Further genes annotated to more specific terms (4):
- PRR7 (proline rich 7, synaptic)
- FABP
- FABP3
- TMEM175 (transmembrane protein 175)

GO term: fatty acid binding
Binding to a fatty acid, an aliphatic monocarboxylic acids liberated from naturally occurring fats and oils by hydrolysis.
Identifier: GO:0005504
Parent terms: is a lipid binding; is a monocarboxylic acid binding
Child terms with annotated genes: long-chain fatty acid binding (8)
